# Nuclear Lamina

Organism: Mus musculus
Source: miEAA, miRWalk Organs mature

microRNAs (1):
- mmu-miR-31-5p
